# carbohydrate phosphatase activity

Organism: Xenopus tropicalis
Source: Gene Ontology annotations
Aspect: molecular function
Evidence codes: IEA electronic annotation

Catalysis of the reaction: carbohydrate phosphate + H2O = carbohydrate + phosphate.

Genes annotated directly (1):
- epm2a (epilepsy, progressive myoclonus type 2A, Lafora disease (laforin)): enables, IEA

Further genes annotated to more specific terms (13):
fbp1, fbp1l, fbp2, g6pc1, g6pc1.2, g6pc1.3, g6pc3, LOC116406747, pfkfb1, pfkfb2, pfkfb3, pfkfb4, tigar

Identifier: GO:0019203
Parent terms: is a phosphatase activity
Child terms with annotated genes: sugar-phosphatase activity (13)
